# chmp1b

Organism: Homo sapiens
Source: Harmonizome dataset GeneRIF Biological Term Annotations
Set type: biological term
Association: gene-biological term associations from literature-supported statements describing functions of genes
Measurement: association by literature curation

charged multivesicular body protein 1B. CHMP1B belongs to the chromatin-modifying protein/charged multivesicular body protein (CHMP) family. These proteins are components of ESCRT-III (endosomal sorting complex required for transport III), a complex involved in degradation of surface receptor proteins and formation of endocytic multivesicular bodies (MVBs). Some CHMPs have both nuclear and cytoplasmic/vesicular distributions, and one such CHMP, CHMP1A (MIM 164010), is required for both MVB formation and regulation of cell cycle progression (Tsang et al., 2006 [PubMed 16730941]).[supplied by OMIM, Mar 2008] (NCBI Entrez Gene Database, 57132)

Genes (9):
- CAPN7 (calpain 7)
- IST1 (IST1 factor associated with ESCRT-III)
- CHMP7 (charged multivesicular body protein 7)
- CHMP3 (charged multivesicular body protein 3)
- STAMBP (STAM binding protein)
- CHMP1B (charged multivesicular body protein 1B)
- SPAST (spastin)
- USP8 (ubiquitin specific peptidase 8)
- CHMP1A (charged multivesicular body protein 1A)
